# CEBPB 26923725 Chip-Seq MESODERM Mouse

Organism: Mus musculus
Source: Enrichr library ChEA 2022
Set type: target genes near binding peaks of a transcription factor in ChIP experiments
Resource: https://maayanlab.cloud/chea3/

Genes (814):
A4galt, Abcc5, Abhd12, Acadsb, Acbd3, Acsbg2, Actr2, Adamts2, Adamts6, Adcy2, Adcy8, Agfg1, Agps, Ahcyl2, Akap12, Akap3, Akap6, Akt2, Alg1, Alox12, Alpk2, Ambp, Amn1, Angptl7, Ankdd1b,
Ankhd1, Ankib1, Ankrd11, Ankrd44, Ankrd55, Ankrd69, Ano5, Anxa2, Aox1, Apaf1, Aplp2, Apoa1, Apold1, Ar, Areg, Arfgef1, Arfip2, Arhgap21, Arhgap29, Arhgap8, Arhgef1, Arhgef18, Ark2c, Arl15, Arl4a,
Arl6ip6, Armc8, Arnt, Arnt2, Arrb2, Arsi, Art4, Arv1, Asah2, Asgr2, Asxl1, Atad5, Atf1, Atg7, Atmin, Atoh7, Atp11b, Atp4b, Atp7a, Atp8a2, Auh, B3galt1, B4galt2, Bace2, Bag1,
Baiap2l1, Barx1, Bcan, Bcas1, Bcas2, Bcas3, Bcl2l11, Bcl6, Bend4, Bfsp1, Bid, Bmp2, Boc, Brd7, Brdt, Brip1, Bsn, Btc, Btn1a1, Bub3, Cacna2d2, Cacng1, Cacng3, Caln1, Calr,
Camk1d, Camk2n1, Camk2n2, Camta1, Capn3, Casd1, Cask, Cbln2, Cbx6, Ccdc90b, Ccl1, Ccm2, Ccnb2, Ccnd3, Ccnyl1, Cd109, Cd38, Cd83, Cd9, Cda, Cdc14b, Cdc42bpb, Cdc42ep5, Cdc7, Cdh1,
Cdh11, Cdh13, Cdh15, Cdh19, Cdh2, Cdh4, Cdh8, Cdk5rap2, Cdkl3, Cdkn2a, Cds1, Cdv3, Cenpf, Cep135, Cep63, Ces1g, Chd6, Chi3l1, Chst1, Chsy1, Chtf8, Cilp2, Clasp2, Clcc1, Clcnka,
Cldn23, Clip2, Cmklr1, Cmtm7, Cnksr3, Cnnm1, Cnot3, Cntln, Cntn2, Cntnap2, Cntnap4, Cntrob, Col12a1, Col13a1, Col25a1, Col4a2, Col6a2, Cox6c, Cox7a2l, Cpeb3, Cpeb4, Cpne3, Cpne4, Cpsf6, Cpvl,
Crb2, Creb5, Crispld2, Csmd1, Ctnna2, Ctss, Cuzd1, Cxcl12, Cxcl14, Cxcr5, Cxcr6, Cyb5r2, Cytip, Dab2ip, Dach1, Dact1, Dag1, Dazl, Dcaf12, Dclre1c, Ddi1, Depdc1b, Derl1, Hrh2, Dhx38,
Dlgap2, Dlx3, Dmrt2, Dock1, Dock2, Dock7, Dok5, Dpm2, Dram1, Dst, Dtnbp1, Dusp1, Dusp15, Dusp22, Dusp26, Dusp5, Dync1li1, Dyrk2, Dysf, E2f6, Edem1, Edn1, Efna4, Efnb2, Egln3,
Ehhadh, Eif2ak3, Eif2s2, Eif3m, Elavl2, Erap1, Erc2, Ercc6, Espn, Etf1, Ets1, Evx1, Exd1, Exog, Ext1, Extl2, Fam13b, Fam161a, Fam20c, Fam76b, Fank1, Far2, Fat2, Fbxl17, Fbxl3,
Fbxo4, Fcamr, Fdx1, Fgf20, Fgfr1, Fhad1, Filip1, Fnbp1, Fnta, Foxa2, Foxb1, Foxd2, Foxe1, Foxi1, Foxo1, Foxq1, Frem3, Frk, Fscb, Fstl4, Ftmt, Fto, Fxyd4, Fyn, Fzd10,
Gabrb2, Gadd45a, Gal3st3, Galm, Galnt7, Gap43, Gas2l1, Gata2, Gcnt1, Gdf10, Ggt7, Ghsr, Gjb6, Glis3, Glrx3, Gng10, Gng13, Gorab, Gp2, Gpc6, Gphb5, Gphn, Gpm6b, Gpr52, Gps1,
Grb14, Grhl2, Grik3, Grm5, Grm8, Grpel1, Gsn, Gstm2, Gtf2i, Gtf2ird1, Gtf3a, Gtf3c3, Gtpbp4, Gtsf1l, Gys2, Habp2, Hace1, Has2, Hif1an, Higd1a, Hmgxb3, Hnrnpd, Homer1, Hoxc4, Hrh4,
Hsbp1, Hsd17b2, Hsd3b7, Hsf2, Hsf4, Hspa14, Hunk, Hus1, Iah1, Ibtk, Id2, Igfbp2, Igsf11, Igsf21, Il15, Il1b, Il20, Impg1, Ing2, Inpp5d, Rif1, Intu, Irf5, Irf8, Irs1,
Irx3, Irx4, Itfg1, Itga6, Itgb5, Itih2, Itpr2, Ivd, Jak1, Kcne4, Kcnh5, Kcnip4, Kcnj12, Kcnj15, Kcnj2, Kcnj6, Kcnk2, Kcnk9, Kcnq3, Kcnq5, Kcns2, Kcnt2, Kctd12, Kctd15, Kctd5,
Kdelr2, Kdm3b, Kdm5a, Kifap3, Klf12, Klf13, Klf2, Klf9, Klhl17, Klhl24, Krr1, Lenep, Leprot, Lgals9, Lima1, Limk1, Lin7c, Lmo4, Loxhd1, Loxl1, Loxl4, Lrguk, Lrig1, Lrig3, Lrp2,
Lrpap1, Lrrc17, Lrrc3b, Lrrc4, Lrrc8c, Lrrfip2, Lrrtm4, Lrtm1, Lypd6b, Mab21l2, Mad1l1, Maf, Magi1, Maml3, Map2k6, Map3k8, Mapda, Marcksl1, Mast2, Mat2b, Max, Mbnl2, Mc3r, Mcl1, Mcm3,
Mctp2, Mdc1, Mdga2, Med24, Mef2c, Meis1, Meis2, Mex3b, Mgat5b, Mgmt, Mipep, Mkln1, Mlf1, Mlycd, Mmadhc, Mpdz, Mphosph6, Mrap2, Mrps10, Msi1, Msr1, Msx2, Mtrr, Mtx2, Mycbpap,
Mycn, Myf5, Myl1, Myl12b, Myl2, Myl9, Mylip, Mylk4, Myo1g, Ncapg2, Ndfip1, Ndfip2, Drg1, Ndufs4, Nell1, Neto2, Neurog2, Neurog3, Nfu1, Nhsl2, Nkain1, Nmbr, Nmur1, Nom1, Nos1,
Notch3, Nox3, Nptx1, Npvf, Nqo2, Nr2e1, Sf1, Nrcam, Nrip1, Nrxn1, Nsmaf, Nsun7, Nuf2, Nup210l, Nup214, Nup35, Nup54, Oas3, Oca2, Ola1, Olfm2, Olfml1, Omd, Onecut2, Oprm1,
Osbpl9, Otoa, Oxgr1, Oxr1, P2rx1, Paip2b, Pak3, Papolg, Papss2, Parp11, Parvg, Pax1, Pax7, Pbld1, Pcca, Pcolce2, Pdcl2, Pde4d, Pde6c, Pdp2, Pdzd2, Pdzd8, Pdzrn3, Pex14, Phex,
Phf21a, Pias4, Pik3cg, Pkdcc, Pkig, Pknox2, Pla2g2c, Pla2g4a, Plcb4, Plcg2, Pld5, Plekhg6, Plekhj1, Pln, Plxna1, Pnma2, Polr3b, Polr3h, Pop1, Pou4f3, Pou6f2, Ppfia2, Ppl, Ppm1f, Ppp1r14d,
Ppp1r3b, Ppp4r2, Ppp4r4, Pptc7, Prdm1, Prdm9, Prelid2, Prf1, Prg4, Prickle2, Prima1, Prkacb, Prkd1, Prodh, Prss21, Prss35, Prtg, Psmc4, Ptbp2, Ptch1, Ptgds, Ptk7, Ptprk, Pxt1, Rab18,
Rab24, Rab32, Rab38, Rad23b, Rad50, Rad54l2, Ralyl, Ranbp6, Rarb, Rasgrf1, Rasgrp2, Rbbp6, Rbbp8, Rbm19, Rbm4, Rbms1, Rbp1, Rbpms, Reg4, Rev3l, Rfc5, Rfng, Rgma, Rgs3, Rgs6,
Rhbdf2, Rhoj, Rhou, Ric8b, Riok2, Rnd3, Rnf115, Rnf141, Rnf19a, Rnf220, Rnf24, Rorb, Rpap3, Rpf2, Rph3a, Rpl21, Rpl4, Rps24, Rps6kb2, Rragd, Rreb1, Runx1, S100a8, Scn1a, Scn4a,
Scoc, Sec16a, Senp1, Sepsecs, Sertad1, Sesn2, Setd4, Setd5, Setd7, Aig1, Sez6l, Sf3b2, Sfrp1, Sft2d2, Sh2d4a, Sh3gl3, Sh3pxd2b, Shisa3, Shisa5, Shisa9, Shmt2, Shq1, Shroom3, Sipa1l2, Slc10a2, Slc10a7,
Slc12a2, Slc16a1, Slc18a3, Slc1a3, Slc1a4, Slc22a16, Slc23a2, Slc25a16, Slc25a26, Slc25a28, Slc25a33, Slc25a4, Slc28a1, Slc2a13, Slc30a8, Slc39a8, Slc46a2, Slc5a8, Slc6a7, Slc7a1, Slc8a1, Slc9a3, Slco4c1, Slitrk5, Smad2,
Smad3, Smad6, Smarca2, Smarcad1, Smchd1, Smg6, Snd1, Sntg1, Snx10, Snx16, Snx20, Socs5, Sorbs1, Sorcs1, Sox17, Sp1, Spaca3, Spats2, Spcs2, Spdya, Spink4, Spo11, Sppl3, Srgap1, Srrm4,
Ss18, Ssr3, St14, St3gal1, St3gal6, St8sia4, Steap4, Stk39, Stoml3, Stox2, Strada, Stx8, Susd2, Susd4, Sv2c, Synpr, Syt10, Taok1, Tbc1d1, Tbc1d16, Tbca, Tbl1xr1, Tbx15, Tbx18, Tbxas1,
Tc2n, Tcerg1, Tcf12, Tcf15, Tcf4, Tcp11l1, Tesc, Tex2, Tfdp1, Tgfb3, Tgif1, Thap6, Thnsl2, Thpo, Tiam2, Timm22, Tktl2, Tle3, Tle4, Tlr5, Tm4sf20, Tmem123, Tmem150c, Tmem154, Tmem33,
Tmem44, Tmem45b, Tmem47, Tmem52, Tmem65, Tmem87a, Tmprss6, Tmtc4, Tnk1, Tnrc6a, Tox3, Tpbg, Traf3ip2, Trib1, Trim25, Trim29, Trpc7, Tspan11, Tspan8, Ttc23, Ttc27, Ttc28, Ttll12, Ttll4, Ttn,
Tuba1c, Tubg2, Twist2, Txnrd3, Ube2e1, Ubn2, Ubr7, Ugt3a2, Umodl1, Umps, Unc13a, Usp29, Usp30, Usp31, Vapa, Vegfa, Vps45, Vti1a, Wnt2b, Wwox, Xkr6, Xrcc2, Yars2, Yes1, Ywhah,
Ywhaq, Zbtb10, Zcchc14, Zeb2, Zfand3, Zfhx3, Zfp36l1, Zfpm1, Zfr2, Zkscan2, Zmat5, Zp2, Zswim4

Study: PMID:26923725
